Organism: Mus musculus
Source: Gene Ontology annotations
Aspect: molecular function
Evidence codes: IBA biological aspect of ancestor; IEA electronic annotation; IMP mutant phenotype; ISO sequence orthology; ISS sequence or structural similarity

Genes annotated directly (1):
- Mtr (5-methyltetrahydrofolate-homocysteine methyltransferase): enables, IMP PMID:11158293; IMP (part of cobalamin metabolic process) PMID:11158293; IEA; ISS; 2 more

GO term: methionine synthase activity
Catalysis of the reaction: (6S)-5-methyl-5,6,7,8-tetrahydrofolate + L-homocysteine = (6S)-5,6,7,8-tetrahydrofolate + L-methionine.
Identifier: GO:0008705
Synonyms: 5-methyltetrahydrofolate-homocysteine S-methyltransferase activity; cobalamin-dependent methionine synthase activity
Parent terms: is a S-methyltransferase activity
